Organism: Mus musculus
Source: miEAA, NPInter mature

microRNAs (21):
mmu-miR-301a-3p, mmu-miR-106a-5p, mmu-miR-93-3p, mmu-miR-142a-3p, mmu-miR-668-3p, mmu-miR-214-3p, mmu-miR-376a-3p, mmu-miR-761, mmu-miR-17-3p, mmu-miR-301b-3p, mmu-miR-467f, mmu-miR-28a-3p, mmu-miR-326-3p, mmu-miR-466l-3p, mmu-miR-673-3p, mmu-miR-20b-3p, mmu-miR-106b-3p, mmu-miR-20a-3p, mmu-miR-6383, mmu-miR-330-3p, mmu-miR-708-3p

microRNA set: March6
